microRNA set: GO0030132 clathrin coat of coated pit
Species: Homo sapiens
Database: miEAA, miRWalk GO mature

microRNAs (22):
- hsa-miR-1229-3p
- hsa-miR-1-3p
- hsa-miR-30a-5p
- hsa-miR-503-5p
- hsa-miR-484
- hsa-miR-615-3p
- hsa-miR-155-5p
- hsa-miR-99a-3p
- hsa-miR-423-3p
- hsa-miR-1226-3p
- hsa-miR-15b-5p
- hsa-miR-124-3p
- hsa-miR-98-5p
- hsa-miR-92a-3p
- hsa-miR-16-5p
- hsa-miR-26b-5p
- hsa-miR-106b-5p
- hsa-miR-23b-3p
- hsa-miR-224-5p
- hsa-miR-34a-5p
- hsa-miR-4326
- hsa-let-7e-5p
